Negative Regulation of Protein Localization to Membrane (GO:1905476)
Homo sapiens, Enrichr library GO Biological Process 2026

Set type: genes annotated to a Gene Ontology biological process
Resource: http://www.geneontology.org/

Genes (29):
- SFN (stratifin)
- LZTFL1 (leucine zipper transcription factor like 1)
- GRK2 (G protein-coupled receptor kinase 2)
- TGFB1 (transforming growth factor beta 1)
- PPP2R5A (protein phosphatase 2 regulatory subunit B'alpha)
- WNK3 (WNK lysine deficient protein kinase 3)
- ABI3 (ABI family member 3)
- AP2M1 (adaptor related protein complex 2 subunit mu 1)
- PID1 (phosphotyrosine interaction domain containing 1)
- TMEM59 (transmembrane protein 59)
- DAB2 (DAB adaptor protein 2)
- TMBIM1 (transmembrane BAX inhibitor motif containing 1)
- GBP1 (guanylate binding protein 1)
- MEST (mesoderm specific transcript)
- MRAP2 (melanocortin 2 receptor accessory protein 2)
- MRAP (melanocortin 2 receptor accessory protein)
- WNK4 (WNK lysine deficient protein kinase 4)
- RHOQ (ras homolog family member Q)
- CLTC (clathrin heavy chain)
- LGALS13 (galectin 13)
- PICALM (phosphatidylinositol binding clathrin assembly protein)
- ARRB1 (arrestin beta 1)
- LRRC15 (leucine rich repeat containing 15)
- BCL2L1 (BCL2 like 1)
- PPFIA1 (PPFI scaffold protein A1)
- IFT27 (intraflagellar transport 27)
- DDI2 (DDI proteasomal shuttling factor 2)
- WNK1 (WNK lysine deficient protein kinase 1)
- NUMB (NUMB endocytic adaptor protein)
